Organism: Homo sapiens
Source: Enrichr library PheWeb 2019
Set type: genes mapped to variants associated with a trait
Resource: http://pheweb.sph.umich.edu/

Genes (19):
- ZNF396 (zinc finger protein 396)
- OTUD4 (OTU deubiquitinase 4)
- KALRN (kalirin RhoGEF kinase)
- DAAM1 (dishevelled associated activator of morphogenesis 1)
- PCTP (phosphatidylcholine transfer protein)
- FSHR (follicle stimulating hormone receptor)
- SNTG2 (syntrophin gamma 2)
- FMNL2 (formin like 2)
- ADGRA3 (adhesion G protein-coupled receptor A3)
- NPHP4 (nephrocystin 4)
- ADAMTS9 (ADAM metallopeptidase with thrombospondin type 1 motif 9)
- FGF20 (fibroblast growth factor 20)
- C18orf54 (chromosome 18 open reading frame 54)
- BMP4 (bone morphogenetic protein 4)
- SLC36A4 (solute carrier family 36 member 4)
- RHPN2 (rhophilin Rho GTPase binding protein 2)
- FYB2 (FYN binding protein 2)
- MMADHC (metabolism of cobalamin associated D)
- KCNAB2 (potassium voltage-gated channel subfamily A regulatory beta subunit 2)

Gene list: Other disorders of soft tissues
